# Lipomyelomeningocele

Organism: Homo sapiens
Source: Enrichr library Rare Diseases AutoRIF Gene Lists
Set type: genes associated with a disease
Resource: https://amp.pharm.mssm.edu/geneshot/

Genes (20):
AFP, ARC, ARHGAP29, BAD, CAD, CIC, CSN2, CTSC, DST, EP300, HRG, MAG, MARCO, MNX1, NSF, POLE, RADIL, REN, SACS, TES
